GO term: collagen type IX trimer
Species: Mus musculus
Database: Gene Ontology annotations
Description: A collagen heterotrimer containing type IX alpha chains in alpha1(IX)alpha2(IX)alpha3(IX) trimers; type IX collagen triple helices associate to form a structure that links glycosaminoglycans to type II collagen fibrils.
Identifier: GO:0005594
Parent terms: is a FACIT collagen trimer
Aspect: cellular component
Evidence codes: IBA biological aspect of ancestor; ISO sequence orthology

Genes annotated directly (3):
- Col9a1 (collagen, type IX, alpha 1): part of, IBA; ISO
- Col9a2 (collagen, type IX, alpha 2): part of, IBA; ISO
- Col9a3 (collagen, type IX, alpha 3): part of, IBA; ISO
